Disease: Hyperdiploid B Acute Lymphoblastic Leukemia
Species: Homo sapiens
Database: DisGeNET, all sources
UMLS: C2697636
Class: Neoplastic Process

Score below 0.1, mostly text-mined (32):
ARID5B FLT3 KMT2A CEBPE ETV6 IGH PTPN11 IKZF1 RUNX1 PBX1 TRBV20OR9-2 BAK1 CD6 CD19 CD34 CDKN2A CREBBP GATA1 GATA3 HLA-DPB1 IL3RA KRAS MTRR PIP4K2A STAT3
TCF3 UCK2 GGH EFS IGF2BP1 CTCF PRDM9
